pancytopenia
Caenorhabditis elegans, Alliance of Genome Resources disease annotations

An anemia that is characterized by a reduction in the number of red blood cells, white blood cells, and platelets.

Identifier: DOID:12450
Synonyms: pancytopenias
Parent terms: is a anemia; is a hematopoietic system disease
Child terms with annotated genes: Fanconi-like syndrome (1)
Evidence codes: IEA electronic annotation

Associated genes (2):
- nuc-1 (Deoxyribonuclease-2): implicated via orthology, IEA based on DNASE2 (Hsa)
- crn-7 (Cell-death-related nuclease 7): implicated via orthology, IEA based on DNASE2 (Hsa)

Further genes annotated to more specific terms (1):
- slx-1 (Structure-specific endonuclease subunit SLX1 homolog)
